Gene list: PENTOXIFYLLINE
Species: Homo sapiens
Database: Harmonizome dataset DGIdb Drug Targets 2026
Link: https://dgidb.org/results?searchType=drug&searchTerms=PENTOXIFYLLINE
Set type: drug
Association: protein-drug associations by data aggregation and curation
Measurement: association by data aggregation

Genes (33):
- PDE6H (phosphodiesterase 6H)
- PDE6D (phosphodiesterase 6D)
- PDE6G (phosphodiesterase 6G)
- PDE6B (phosphodiesterase 6B)
- PCNA (proliferating cell nuclear antigen)
- PDE8B (phosphodiesterase 8B)
- PDE6A (phosphodiesterase 6A)
- PDE6C (phosphodiesterase 6C)
- PDE8A (phosphodiesterase 8A)
- PDE7B (phosphodiesterase 7B)
- PDE1B (phosphodiesterase 1B)
- PDE1A (phosphodiesterase 1A)
- PDE1C (phosphodiesterase 1C)
- PDE7A (phosphodiesterase 7A)
- PDE9A (phosphodiesterase 9A)
- PDE2A (phosphodiesterase 2A)
- PDE5A (phosphodiesterase 5A)
- VWF (von Willebrand factor)
- ITGB2 (integrin subunit beta 2)
- PDE3B (phosphodiesterase 3B)
- PDE4A (phosphodiesterase 4A)
- GFAP (glial fibrillary acidic protein)
- PDE4B (phosphodiesterase 4B)
- IL1B (interleukin 1 beta)
- PDE3A (phosphodiesterase 3A)
- PDE4C (phosphodiesterase 4C)
- CXCL8 (C-X-C motif chemokine ligand 8)
- BCL2 (BCL2 apoptosis regulator)
- ADORA2B (adenosine A2b receptor)
- ADORA2A (adenosine A2a receptor)
- PDE4D (phosphodiesterase 4D)
- TNF (tumor necrosis factor)
- ADORA1 (adenosine A1 receptor)
